# mRNA 5'-cap (guanine-N7-)-methyltransferase activity

Organism: Candida albicans SC5314
Source: Gene Ontology annotations
Aspect: molecular function
Evidence codes: IBA biological aspect of ancestor; IDA direct assay; IGI genetic interaction; IMP mutant phenotype

Catalysis of the reaction: S-adenosyl-L-methionine + G(5')pppR-RNA = S-adenosyl-L-homocysteine + m7G(5')pppR-RNA. m7G(5')pppR-RNA is mRNA containing an N7-methylguanine cap; R may be guanosine or adenosine.

Genes annotated directly (1):
- ABD1 (mRNA (guanine-N7)-methyltransferase): enables, IGI with SGD:S000000440 PMID:10347220; IGI with SGD:S000000440 PMID:10589710; IGI with SGD:S000000440 PMID:11035009; IDA PMID:10589710; 3 more

Identifier: GO:0004482
Parent terms: is a N-methyltransferase activity; is a mRNA methyltransferase activity
